GO term: bleb assembly
Species: Gallus gallus
Database: Gene Ontology annotations
Description: The assembly of a bleb, a cell extension caused by localized decoupling of the cytoskeleton from the plasma membrane and characterized by rapid formation, rounded shape, and scarcity of organelles within the protrusion. Plasma membrane blebbing occurs during apoptosis and other cellular processes, including cell locomotion, cell division, and as a result of physical or chemical stresses.
Identifier: GO:0032060
Synonyms: cell blebbing; plasma membrane bleb assembly; plasma membrane blebbing
Parent terms: is a plasma membrane bounded cell projection assembly
Aspect: biological process
Evidence codes: IEA electronic annotation

Genes annotated directly: involved in, IEA (5):
EMP1, MYLK, P2RX7, EMP2, ANO6
